Gene list: defa4
Organism: Homo sapiens
Source: Harmonizome dataset GeneRIF Biological Term Annotations
Set type: biological term
Association: gene-biological term associations from literature-supported statements describing functions of genes
Measurement: association by literature curation
defensin, alpha 4, corticostatin. Defensins are a family of antimicrobial and cytotoxic peptides thought to be involved in host defense. They are abundant in the granules of neutrophils and also found in the epithelia of mucosal surfaces such as those of the intestine, respiratory tract, urinary tract, and vagina. Members of the defensin family are highly similar in protein sequence and distinguished by a conserved cysteine motif. Several alpha defensin genes are clustered on chromosome 8. This gene differs from other genes of this family by an extra 83-base segment that is apparently the result of a recent duplication within the coding region. The protein encoded by this gene, defensin, alpha 4, is found in the neutrophils; it exhibits corticostatic activity and inhibits corticotropin stimulated corticosterone production. [provided by RefSeq, Oct 2014] (NCBI Entrez Gene Database, 1669)

Genes (6):
- TNC (tenascin C)
- EGF (epidermal growth factor)
- DEFA4 (defensin alpha 4)
- DEFT1P (defensin theta 1, pseudogene)
- CDK2AP1 (cyclin dependent kinase 2 associated protein 1)
- S100A7 (S100 calcium binding protein A7)
